Organism: Homo sapiens
Source: Enrichr library InterPro Domains 2019
Set type: genes whose proteins contain a domain or belong to a family
Resource: https://www.ebi.ac.uk/interpro/

Genes (34):
AGGF1 CHERP CMTR1 ERVK-10 ERVK-18 ERVK-19 ERVK-21 ERVK-24 ERVK-25 ERVK-6 ERVK-7 ERVK-8 ERVK-9 GPANK1 GPATCH1 GPATCH11 GPATCH2 GPATCH3 GPATCH4 GPATCH8 GPKOW HERV-K104 HERVK_113 NKRF PINX1
RBM10 RBM17 RBM5 RBM6 SON SUGP1 SUGP2 TFIP11 ZGPAT

Gene set: G-patch domain
